BMP7 (Homo sapiens): relations recorded in MSigDB transcription factor motif sets

BMP7 has its expression controlled by AR; ETS2; FOXJ1; GATA1; HNF1A; LEF1; MAX; MAZ; MEF2A; MYC; MYOD1; PAX4; RUNX1; SP1; SP3; SREBF1; TCF3; TCF4; TFDP1; ZEB1.